# regulation of type II interferon production

Organism: Macaca mulatta
Source: Gene Ontology annotations
Aspect: biological process
Evidence codes: IEA electronic annotation; ISS sequence or structural similarity

Any process that modulates the frequency, rate, or extent of interferon-gamma production. Interferon-gamma is also known as type II interferon.

Genes annotated directly (1):
- RIPK3 (receptor interacting serine/threonine kinase 3): involved in, ISS

Genes annotated directly: involved in, IEA (8):
SPN UFC1 CCR7 CD47 ISG15 UFSP2 UBA5 CD276

Further genes annotated to more specific terms (63):
- WNT5A (Wnt family member 5A)
- A0A1D5QGH4
- IL12RB2 (interleukin 12 receptor subunit beta 2)
- LOC100427967 (galectin-9)
- FZD5 (frizzled class receptor 5)
- CD2 (CD2 molecule)
- ZC3H12A (zinc finger CCCH-type containing 12A)
- TNFSF4 (TNF superfamily member 4)
- PYCARD (PYD and CARD domain containing)
- IL27 (interleukin 27)
- TLR9 (toll like receptor 9)
- IL1R1 (interleukin 1 receptor type 1)
- IL12B (interleukin 12B)
- IL33R (interleukin 33 receptor)
- CEBPG (CCAAT enhancer binding protein gamma)
- LOC697527 (butyrophilin subfamily 2 member A1-like)
- NR1H4 (nuclear receptor subfamily 1 group H member 4)
- CLEC7A (C-type lectin domain containing 7A)
- VSIR (V-set immunoregulatory receptor)
- IL12RB1 (interleukin 12 receptor subunit beta 1)
- ISL1 (ISL LIM homeobox 1)
- ZFPM1 (zinc finger protein, FOG family member 1)
- C1QBP (complement C1q binding protein)
- F2RL1 (F2R like trypsin receptor 1)
- CD244 (CD244 molecule)
- IL18 (interleukin 18)
- TLR3 (toll like receptor 3)
- RARA (retinoic acid receptor alpha)
- IFNL1 (interferon lambda 1)
- HMHB1 (histocompatibility minor HB-1)
- IL33 (interleukin 33)
- TLR7 (toll like receptor 7)
- IL36RN (interleukin 36 receptor antagonist)
- SLAMF6 (SLAM family member 6)
- PRNP (prion protein)
- drb1
- CCR2 (C-C motif chemokine receptor 2)
- IL12A (interleukin 12A)
- CD14 (CD14 molecule)
- TLR8 (toll like receptor 8)
- LOC693438 (heat shock 60kDa protein 1 (chaperonin)-like)
- ZP3 (zona pellucida glycoprotein 3)
- LOC106993942 (galectin-9B)
- CD274 (CD274 molecule)
- CRTAM (cytotoxic and regulatory T cell molecule)
- HSPD1 (heat shock protein family D (Hsp60) member 1)
- IL23A (interleukin 23 subunit alpha)
- LILRB1 (leukocyte immunoglobulin like receptor B1)
- PDE4B (phosphodiesterase 4B)
- HAVCR2 (hepatitis A virus cellular receptor 2)
- TLR4 (toll like receptor 4)
- PDCD1LG2 (programmed cell death 1 ligand 2)
- IL18R1 (interleukin 18 receptor 1)
- PDE4D (phosphodiesterase 4D)
- CD160 (CD160 molecule)
- FOXP3 (forkhead box P3)
- AXL (AXL receptor tyrosine kinase)
- LAPTM5 (lysosomal protein transmembrane 5)
- CYRIB (CYFIP related Rac1 interactor B)
- GAS6 (growth arrest specific 6)
- FADD (Fas associated via death domain)
- IL23R (interleukin 23 receptor)
- IL1B (interleukin 1 beta)

Identifier: GO:0032649
Synonyms: regulation of interferon-gamma production
Parent terms: is a regulation of cytokine production
Regulates: regulates type II interferon production
Child terms with annotated genes: negative regulation of type II interferon production (21); positive regulation of type II interferon production (46)
